long-chain fatty acid-CoA ligase activity
Drosophila melanogaster, Gene Ontology annotations

Catalysis of the reaction: a long-chain fatty acid + ATP + CoA = a long-chain fatty acyl-CoA + AMP + diphosphate. A long-chain fatty acid has an aliphatic tail containing 13 to 22 carbons.

Identifier: GO:0004467
Synonyms: long-chain acyl-CoA synthetase activity; long-chain-fatty-acid-CoA ligase activity; long-chain-fatty-acyl-CoA synthetase activity
Parent terms: is a fatty acid-CoA ligase activity
Child terms with annotated genes: arachidonate-CoA ligase activity (1); palmitoyl-CoA ligase activity (1)
Aspect: molecular function
Evidence codes: IBA biological aspect of ancestor; IDA direct assay; IEA electronic annotation; IMP mutant phenotype; ISS sequence or structural similarity

Genes annotated directly (6):
- bgm (bubblegum): enables, IMP PMID:10373116; IDA PMID:26893370; IEA; IBA
- Acsl (Acyl-CoA synthetase long-chain): enables, IEA; ISS PMID:22758915
- hll (heimdall): enables, IDA PMID:26893370; IEA; ISS; IBA
- CG3961 (uncharacterized protein): enables, IEA; IBA; ISS PMID:22758915
- pdgy (pudgy): enables, IDA PMID:22275878; IBA
- CG6178 (uncharacterized protein): enables, IDA PMID:15033536; IDA PMID:15849423; IDA PMID:17090919

Genes annotated directly: enables, IBA (7):
CG17999, CG18586, CG4563, CG4830, CG5568, CG8834, CG9993

Genes annotated directly: enables, IEA; IBA (8):
Acsx2, Fatp1, Fatp3, Acsx4, Acsx1R, Acsx3, Fatp2, Acsx1L
